Organism: Homo sapiens
Source: Harmonizome dataset CCLE Cell Line Gene Expression Profiles
Set type: cell line
Association: gene-cell line associations by differential expression of gene across cell lines
Measurement: gene expression by microarray

High expression (341):
HTR2A, SSTR1, SEL1L2, MYH1, MYH2, SGCD, MXRA8, TNFSF12, HSPB7, TMEM47, TMEM50A, PRRX2, COL8A2, GREM2, PSG5, LEP, OR1Q1, EMX2OS, LRRC15, SCARF2, TWIST2, NTF3, CYB5R3, EFEMP2, PARP3,
KRTAP1-1, RECK, FBLN5, GAS6, RIMS1, KCTD10, SGCG, ZNF503, CNTN3, SYNC, LOC100507165, PCDH18, SEC31A, BBS7, GRIA3, CTF1, RAB23, MXRA5, CD248, VSTM4, EMX2, ITGBL1, KRTAP1-5, HAPLN1, ISLR,
ITGA11, RNH1, LTBP2, ADRA1D, CERCAM, HSPG2, CXCL12, FAM149B1, APPL2, LMOD1, FGF7, ADAMTS2, GANC, TOM1, CEMIP, NLRP13, HSPB2, GREM1, COMP, TMEM119, MXD4, UTP25, CNST, PRR16, PODN,
LMO7, ADAM33, SMPD1, OLFML3, HOXC8, DORIP1, ACTC1, NFASC, CITED2, COL12A1, ARLN, DAB2, CLIP3, ARHGAP24, LOC645188, SYNPO2, DTWD1, TBX20, JDP2, PLPP3, DPT, EN1, RAB11FIP5, LRRN4CL, AK5,
ZIC1, MRC2, BGN, MYH3, DOCK7, ADAMTSL1, COL6A2, AKAP6, ARHGDIA, ADH5, TSHZ3, GSTM5, MEGF6, SULF1, PTH1R, TAFA5, ZYX, HOXC6, ADD1, ADGRA2, ANO10, PARVA, RABGEF1, DKK2, GPR176,
NEK7, MKX, EXT2, VASN, KIRREL3, GADD45B, COPZ2, WNT2, FAT4, TBCK, MARVELD1, SCGB1D1, GLIPR1, ENPP2, SCFD2, PLPP1, LRP1, ZBTB47, SNHG28, SERPING1, TRPC4, TNS1, LOX, SPATA18, ARGLU1-DT,
TESK1, FLNC, COL6A1, HSPB6, NUCB1, DACT3, PSG2, STMN2, CAPZB, EHD2, FGF2, KANK2, GABBR2, SLC39A13, ANGPT1, MFAP5, MMP2, MRAS, PRKD1, ARSB, FN1, IRAG1, LRRC2, CNTNAP1, GLT8D2,
RCN3, SORBS3, FBLN2, TPM4, LARP6, PSG9, ARHGAP1, ATP8B2, PSG4, MIR497HG, TFE3, GALNT15, NFIX, SYNDIG1, PIP5K1C, PLCD1, SMIM43, PAMR1, PPP1R12A, BMPER, PPP1R3C, PDGFRB, RPS27L, LRP10, LAMA2,
TMEM204, RAB3B, TMEM8B, YIPF5, MRGPRF, EVA1B, FAM114A1, HAS2, LMNA, MASP1, PMCHL1, VAMP3, PEA15, ENPP1, CCDC80, ADM, CH25H, MN1, NLGN4Y, B3GNT9, CHRM2, MIR22HG, TPM2, RAB11FIP2, TAGLN,
COL1A2, SGCB, RTL8C, CARMN, GLT8D1, MYL9, NAALADL1, ZNF668, ITGA8, HOXC9, VGLL3, RSU1, DMPK, CTSK, IL11RA, BEND6, SOCS5, MAN2B2, LBH, CPQ, HS3ST3B1, NFIC, PDZRN3, TIMP2, KCNK2,
RGMB, BTBD9, ZNF25, HDAC5, TK2, THBS1, AQP1, LAMB2, KRT34, INSRR, PEAK1, SLC27A1, TNFRSF11B, FNDC1, ATOH8, SPON2, PLIN3, SERF2, OXT, ECM1, COL1A1, CCBE1, HBM, NDEL1, PODXL,
ANTXR1, SPOCD1, RUSC2, WNT5B, GAS1, BACE1, CTSB, MYO1D, MXRA7, ANXA5, MC4R, PRRX1, BLTP1, SLIT3, ATP10A, FIBIN, TBX15, THY1, PODNL1, NXNL2, STOML1, C11orf87, ASPN, CLMP, SH3BGRL3,
CDH11, PCDHGB5, OSBPL5, ILK, PLXNA3, CYTH3, FEZ2, SBF2, TMEM200B, HOXC10, LOC100506834, OPCML, NDNF, LDB2, P4HA2, FHL1, BBOF1, ELN, ACAN, RIC8A, FBN1, MFAP4, GSN, TRAM2, SEMA7A,
KIAA1549L, FRMD6, P4HA3, ZNF385D, JAM2, THBS2, SUMF1, CCN5, GNAI2, CREB3L1, CCDC107, SEPTIN11, KRTAP2-2, VAMP5, HCFC2, CHPF

Low expression (414):
OR51I2, SPATA4, MRTFB, PHEX, TBX10, GARIN2, LOC100272217, MORC1, DNA2, LMTK3, ATL2, ATAD5, SRPK1, HTR2C, ARHGEF39, FLVCR1, POLG2, TUBD1, C19orf48P, PPAT, SH2B2, CCDC17, SLC5A6, ATCAY, RSKR,
NDC1, KRTAP1-3, C4orf36, SPANXA2-OT1, NBEAL2, C1orf105, NASP, CCDC138, SCAMP5, LIN9, TTLL6, LRRTM2, SS18L1, CFAP97D1, STAMBP, GGCT, BFSP1, OMD, TMPRSS4, SPIB, CLEC12B, HPCAL4, CNBD2, CCNA1, DCLRE1A,
RBM15, TBC1D31, PNPT1, PPTC7, TIPE2, TWNK, DDX55, PASK, PHF6, ITGB3BP, HAUS8, BNIPL, PRR11, WDR12, DAO, TXLNG, SFXN4, LRRC8B, CNTNAP5, RPS6KA5, SERPINA12, DEPDC1B, ERI2, TCOF1, POU2F1,
FKBP4, VSIG4, DDX11, LOC286370, TROAP, EPX, METTL21A, SOAT2, LINC02860, GRAP2, P2RY14, SNHG7, ARHGEF16, LOC100129617, CKS2, FBXO45, SMG7, LBR, ABHD3, TAF4, TIGD3, H4C4, UBXN10, NEMP1, PILRB,
PPM1G, JAML, TEKTL1, TRPV1, CCNF, MTF2, HJURP, PHACTR4, POLR1B, GRB7, OR7A5, DKC1, LOC148696, FAAP24, DPY19L1P1, ASB4, GCLC, RNF44, AURKA, PCDHGA1, AKAP14, NUP205, FANCD2, CEP72, TMEM38B,
BUB1B, SUV39H2, GPR174, USP37, UGT2B15, CDC25C, CHERP, OGDHL, RPAIN, PWWP3B, LOC100505776, NCAPH, TFAM, GPR75, EXOC6, SLC25A5, H2BC7, KAT2A, CHTF18, PFDN6, ENTREP1, WDR75, PTGES3, DGKD, RFWD3,
PPP1R17, SLC6A20, DPYS, DOK3, MGME1, LOC100507006, TET3, SPOCK3, LOC100506379, C1orf87, PACC1, ISG20L2, NUP155, MCM8, NUP35, RECQL4, ST7-AS2, LOC100294362, ZC3H8, TMPO, HCG27, OR1C1, XRCC3, SPATS2, ZNF267,
BLM, TIMELESS, CDCA5, POLR1C, PLAGL2, GAPT, CD34, ABCA7, ANKS4B, GSR, GINS1, TTI1, XPO5, TMEM176A, CENPA, EXOSC2, CCDC171, SNHG1, TEDC2, MTBP, AUNIP, POLR2D, IFNA10, MRPL42, DIP2B,
NUSAP1, SGO1, EBI3, CGA, CHD1, HMMR, LOC340357, MND1, TMEM164, IMMP1L, FOXA2, OR7C1, CDKL5, TMX1, CDK1, HIC2, GRIP1, ZNF280C, LSM2, KRI1, CDC6, KIF4A, GTF2E1, NOP58, SFTA2,
CYP4A11, KRT6B, BRIX1, RAD54B, MAJIN, THAP9, RRP7A, ESPL1, RPA3, ORC6, CDCA8, DSCC1, KIF2C, TTF2, GAST, L3MBTL4, CEP152, TRIM33, AMER2, POLQ, TACC3, UCHL5, UBE2T, MKI67, EAF2,
LRPPRC, TTC32, MIS18A, CDC25A, RBM12B, KIF14, LSM5, RCC2, ARF2P, BORA, DBF4, PLEKHA8P1, PGAM5, CYRIB, TPX2, FIGNL1, TOP1, TOP2A, KNTC1, FANCI, NXF3, TFRC, C1orf159, BMX, C20orf144,
NKRF, STARD7, QTRT2, GKAP1, ILF3, WDR74, FANCG, NRF1, CD1A, NUP160, ZBTB33, PARP1, PLS1, MIX23, OR51B4, SIK1, OIP5, SPRTN, RAD54L, TBX4, MRE11, CACNG3, CDC45, FANCA, SMYD4,
CCT3, MIR4500HG, SNHG10, POLR2H, BRIP1, MCM10, POLR3K, FRAT2, TNK2, ACRV1, SELENOI, SUZ12, BATF2, NEK2, TEDC1, PKMYT1, E2F2, DHODH, H3C7, GOLGA2P5, SYTL5, CIAO2A, BUB1, MAIP1, HSF5,
AURKB, HAS1, PRIM1, LOC253573, RBBP5, PTPRT, CCL4, PLK4, ZCCHC12, LYPD4, SAFB, CD1D, RBBP4, BRCA1, CD160, PTCD3, ZNF678, CFAP210, PDCD2L, COA6, MAD2L1, PALB2, E2F5, RFC5, FLJ37201,
GTPBP3, LOC100507501, OTUD3, DSN1, CCT8, TMEM86B, CDC7, NEIL3, DNAJC7, TG, NKD2, AARS2, CCNB1, KIF22, SND1-IT1, LMNB1, DCAF1, ERCC6L2, INO80D, PRDM15, TRMT6, SAMD15, MCM3AP-AS1, NCAPD3, TMEM182,
GABRB1, TTK, LOC100289495, TRAV30, EZH2, CDSN, SCNN1B, RPS21, MRPS9, GINS3, NUF2, STRBP, KRT19P2, CRHR1, MRPL21, SSH2, TEX11, ISOC1, SAAL1, HOXD10, WDR5, NOLC1, SLC68A1, TBXAS1, DDX18,
PPP1R15B, MOGAT3, MCM7, ZNF252P-AS1, KPNA2, RFC4, HS2ST1, CIAO1, KIR2DL1, PPP2CA, TAS2R39, PHOSPHO2, TMEM209, ATP6V0D2

Gene list: HS688AT
